Organism: Homo sapiens
Source: ChEA3 tissue library, other lower GI
Content: genes co-expressed with the factor in samples of this tissue

Co-expressed genes (300):
OR7E91P, RP11-252O18.3, RP3-509I19.1, SPDYE13, RP11-613F7.1, S100A11P1, AC079355.1, DDX10P2, KRT16P3, RPS12P23, RP11-166B14.1, H2BC27P, ARL14EPL, KRT8P20, SLC45A2, RPS27P15, RP11-159H10.1, BRD9P2, TFAP2B, ABBA01000934.1, RP11-395L14.13, LYG2, VCY, VCY1B, DUSP8P1,
KRT18P24, EIF3KP2, LLFOS-48D6.2, AC005077.7, KRT18P41, RP11-562A8.1, KRT8P24, KRT18P37, TRMT112P6, CBX3P7, RP3-348I23.3, RP11-5N11.1, CTD-2026G22.1, DHH, COX11P1, CTC-512J14.5, CCNJP2, FAM170A, GPR32, OR7E16P, RP11-112N19.2, SPCS2P3, LHFPL1, RPL36AP26, TEX44,
AC009313.2, RP11-552J9.9, TRIM55, RP11-347H15.2, HNRNPCP3, OR7E149P, FCF1P7, IQSEC3P1, CSF2, FRMD8P1, RP5-1049N15.2, CTC-398G3.1, CTD-2325A15.3, RP11-455J15.1, RP4-575N6.2, MTND2P29, RP11-956A19.1, RP11-1110J8.1, ATP8A2P3, ZBTB8OSP2, RPL23AP37, RP11-466F5.3, PCOTH, BTF3L4P1, RPL27AP8,
SINHCAFP2, RP11-344P13.3, RPL21P10, RP4-791K14.2, CYP3A7-CYP3A51P, BMS1P15, SACK1C, RP11-796G6.1, RAB5CP1, NOX5, AL590763.16, CCNB3, FDX1P1, LCN8, RPSAP17, RPS7P13, CROCCP5, CTD-2528L19.3, HSP90B3P, RPL23AP38, DCDC2B, CHIA, KRT18P27, RP11-15K19.2, ABHD17AP1,
KRT18P6, RP11-530A18.1, RP11-511H9.3, PADI1, RPS4XP2, AC092066.6, C12orf56, RPS26P8, RP4-814D15.1, RP11-248J23.7, CACYBPP2, AC098831.4, PIWIL3, RPL17P25, BATF, RP11-430K21.2, MSLNL, KRT18P8, RP4-728D4.3, CCT5P2, LCN1, AC080125.1, RP11-307E17.11, RP4-673D20.3, RP4-730K3.3,
RP11-320A16.1, SPATA4, POLR3DP1, ZNF829, AP004289.2, DAZAP2P1, AC009237.8, OR7A5, SPINK8, TSPAN19, CNOT6LP1, GPR152, RP4-669P10.19, BRD7P2, NRBF2P3, RPL7AP2, AC007969.5, GPR75-ASB3, BNIP3P27, RP11-794P6.2, FRG1GP, SHLD2P3, ZNF530, TP53TG5, KRT18P12,
OMG, CTAGE3P, AC003080.4, TTLL13, MRPL53P1, SIGLEC15, C1orf141, MTAPP2, MTND2P38, CSAG2, CICP24, FBXO16, AMN1, KLHL27, AC098826.4, RP1-181J22.1, OSCP1, SRGAP1, EXD1, ZNF880, RP11-490G8.1, DRC2, WFDC3, CRYBB3, RP11-582E3.4,
ANXA2P2, RP11-98L5.4, KLK12, CKMT2, ZNF85, NEK1, XCL1, GAPDHP15, PLEKHB1, KRT19P1, CTD-2235C13.1, AOX2P, AC108463.2, VWA3B, AVPR2, FGGY, FTH1P7, ZNF480, FAM174A, TEX26, SLC25A14, CSPG4P12, TPM3P6, RP11-155G14.5, AC016549.1,
MUC7, DNAI3, SPAG6, RP11-274B21.1, PCDHB13, RP13-213K19.1, HRH1, CTA-85E5.7, NUCKS1P1, NWD1, CTD-2568A17.1, DPH6, TMEM232, ZNF175, KLRG1, PIH1D2, EFCAB10, NAPSB, ABC13-48559800H2.1, ARL5C, HTR3B, RP11-435P24.2, AC026348.1, GAPDHP73, RP11-526D8.11,
NPM1P14, ASB9, RP11-156P1.2, RP11-767N6.2, RPL23AP24, CTC-559E9.6, RPL12P32, RP11-102M11.1, RPL17P50, CLXN, GAPDHP27, DRC10, CAPRIN2, CH17-78J1.1, GAPDHP41, KRT18P39, RPSAP16, OR7E162P, MAP3K19, IL5, MCEE, KCNRG, NLRP5, NRG4, TMEM169,
SWT1, AKAP14, PURA, THAP6, RPL5P15, BTF3P2, CTD-2510F5.6, CBX3P3, ROPN1, KBTBD3, FSBP, RP5-1050K3.3, CFAP61, KCTD19, NPHP1, MANSC1, RPL3P13, RP11-101O6.2, SRPK2, RP11-124L9.1, DUSP5P1, ZNF542P, CMYA5, COL25A1, REPS2,
ZNF799, UEVLD, RP11-22C11.1, RP13-638C3.6, STX19, GSTA3, TMEM87A, TESMIN, DUSP18, GTPBP8, CCDC144CP, EFHC1, C1orf146, ANKS1B, BCL2L10, RBMXP4, DUSP8P2, AC092641.2, PPP1R9A, NOTO, ZNF597, RPL35AP35, RPS4XP5, RP11-353H3.1, PTMAP8

Transcription factor: RHOXF2 (Rhox homeobox family member 2)
